# pancreas tail parenchyma

Organism: Mus musculus
Source: Alliance of Genome Resources curated wild-type expression
Aspect: anatomical structure

Genes expressed here (4):
- Adamts1 (ADAM metallopeptidase with thrombospondin type 1 motif 1): (TS22, RNA in situ) PMID:12049787
- Appl2 (adaptor protein, phosphotyrosine interaction, PH domain and leucine zipper containing 2): (TS23, RNA in situ) PMID:21267068
- Klb (klotho beta): (TS23, RNA in situ) PMID:11044614
- Sel1l (sel-1 suppressor of lin-12-like (C. elegans)): (TS25, RNA in situ) PMID:9858735; (TS22, RNA in situ) PMID:9858735

Identifier: EMAPA:17513
Parent terms: part of tail of pancreas; part of pancreas parenchyma
